Organism: Homo sapiens
Source: Harmonizome dataset HMDB Metabolites of Enzymes
Set type: metabolite
Association: protein-metabolite associations by manual literature curation
Measurement: association by literature curation

Genes (30):
APOC2, CEL, CES1, CPT1A, CPT1B, CPT2, DGAT1, DGAT2, GPAT3, LIPA, LIPC, LIPE, LIPF, LIPG, LPL, MGLL, MOGAT1, MOGAT2, MOGAT3, MTTP, P4HB, PLB1, PLIN4, PNLIP, PNLIPRP1,
PNLIPRP2, PNLIPRP3, PNPLA2, PNPLA3, PNPLA4

Gene list: TG(18:0/18:2(9Z,12Z)/20:1(11Z))[iso6]
Link: http://www.hmdb.ca/metabolites/HMDB05410
